Organism: Homo sapiens
Source: DISEASES (Jensen lab), experiments channel; confidence from 1 to 5

Genes annotated directly: confidence 1, TIGA (80):
- ACCS (1-aminocyclopropane-1-carboxylate synthase homolog (inactive))
- ACCSL (1-aminocyclopropane-1-carboxylate synthase homolog (inactive) like)
- AGPAT5 (1-acylglycerol-3-phosphate O-acyltransferase 5)
- AP5B1 (adaptor related protein complex 5 subunit beta 1)
- CARD9 (caspase recruitment domain family member 9)
- CCDC187 (coiled-coil domain containing 187)
- CCR6 (C-C motif chemokine receptor 6)
- CD28 (CD28 molecule)
- CEP43 (centrosomal protein 43)
- CFL1 (cofilin 1)
- CTSW (cathepsin W)
- DNLZ (DNL-type zinc finger)
- DUSP22 (dual specificity phosphatase 22)
- EFEMP2 (EGF-like fibulin extracellular matrix protein 2)
- ENTR1 (endosome associated trafficking regulator 1)
- EXT2 (exostosin glycosyltransferase 2)
- FCAR (Fc alpha receptor)
- FCRL2 (Fc receptor like 2)
- FCRL3 (Fc receptor like 3)
- FCRL4 (Fc receptor like 4)
- FCRL5 (Fc receptor like 5)
- FIBP (FGF1 intracellular binding protein)
- GPSM1 (G protein signaling modulator 1)
- HLA-A (major histocompatibility complex, class I, A)
- HLA-DMB (major histocompatibility complex, class II, DM beta)
- HSD17B8 (hydroxysteroid 17-beta dehydrogenase 8)
- IGHV3-72 (immunoglobulin heavy variable 3-72)
- INPP5E (inositol polyphosphate-5-phosphatase E)
- IRF8 (interferon regulatory factor 8)
- JMJD1C (jumonji domain containing 1C)
- KAT5 (lysine acetyltransferase 5)
- KIR2DL4 (killer cell immunoglobulin like receptor, two Ig domains and long cytoplasmic tail 4)
- KIR3DL1 (killer cell immunoglobulin like receptor, three Ig domains and long cytoplasmic tail 1)
- KIR3DL2 (killer cell immunoglobulin like receptor, three Ig domains and long cytoplasmic tail 2)
- LYN (LYN proto-oncogene, Src family tyrosine kinase)
- MPRIP (myosin phosphatase Rho interacting protein)
- MUS81 (MUS81 structure-specific endonuclease subunit)
- NCR1 (natural cytotoxicity triggering receptor 1)
- NLRP2 (NLR family pyrin domain containing 2)
- NLRP7 (NLR family pyrin domain containing 7)
- ODF1 (outer dense fiber of sperm tails 1)
- OVOL1 (ovo like transcriptional repressor 1)
- PAPOLG (poly(A) polymerase gamma)
- PMPCA (peptidase, mitochondrial processing subunit alpha)
- POLR1H (RNA polymerase I subunit H)
- PPIF (peptidylprolyl isomerase F)
- PPP1R11 (protein phosphatase 1 regulatory inhibitor subunit 11)
- PSMB8 (proteasome 20S subunit beta 8)
- PSMB9 (proteasome 20S subunit beta 9)
- PUS10 (pseudouridine synthase 10)
- RAPH1 (Ras association (RalGDS/AF-6) and pleckstrin homology domains 1)
- REEP3 (receptor accessory protein 3)
- REL (REL proto-oncogene, NF-kB subunit)
- RING1 (ring finger protein 1)
- RNASEH2C (ribonuclease H2 subunit C)
- RNASET2 (ribonuclease T2)
- RNF39 (ring finger protein 39)
- RPL39L (ribosomal protein L39 like)
- RREB1 (ras responsive element binding protein 1)
- RXRB (retinoid X receptor beta)
- SEC16A (SEC16 homolog A, endoplasmic reticulum export factor)
- SLC35G6 (solute carrier family 35 member G6)
- SLC39A7 (solute carrier family 39 member 7)
- SNAPC4 (small nuclear RNA activating complex polypeptide 4)
- SNX32 (sorting nexin 32)
- SSR1 (signal sequence receptor subunit 1)
- ST6GAL1 (ST6 beta-galactoside alpha-2,6-sialyltransferase 1)
- TAP1 (transporter 1, ATP binding cassette subfamily B member)
- TAP2 (transporter 2, ATP binding cassette subfamily B member)
- TNFRSF13B (TNF receptor superfamily member 13B)
- TNFSF15 (TNF superfamily member 15)
- TNFSF4 (TNF superfamily member 4)
- TNFSF8 (TNF superfamily member 8)
- TP53 (tumor protein p53)
- VAV3 (vav guanine nucleotide exchange factor 3)
- WRAP53 (WD repeat containing antisense to TP53)
- XKR5 (XK related 5)
- ZBTB4 (zinc finger and BTB domain containing 4)
- ZCCHC24 (zinc finger CCHC-type containing 24)
- ZMIZ1 (zinc finger MIZ-type containing 1)

Genes annotated directly: confidence 2, TIGA (42):
ATP1B2 BTNL2 CD68 CFH CFHR3 COL11A2 COX6A2 DEFA1 DEFA1B DEFA3 DEFA4 DEFA5 DEFA6 DEFB1 EIF4A1 FXR2 HLA-DOA HLA-DOB HLA-DPA1 HLA-DPB1 HLA-DQA1 HLA-DQA2 HLA-DQB2 HLA-DRA HLA-DRB1
HLA-DRB5 HORMAD2 ITGAD ITGAM ITGAX KCNT2 MPDU1 MTMR3 POLR2A SAT2 SENP3 SHBG SOX15 TNFSF12 TNFSF13 TSBP1 ZNF843

Term: IgA glomerulonephritis
A glomerulonephritis characterized by build up of IgA antibody in the glomerulus.
Identifier: DOID:2986
Synonyms: Berger's disease; Berger's IgA or IgG nephropathy; Berger disease; Bergers Disease; focal glomerulonephritis; Glomerulonephritides, IGA
Parent terms: is a glomerulonephritis; is a autoimmune disease
